Organism: Xenopus tropicalis
Source: Gene Ontology annotations
Aspect: molecular function
Evidence codes: IBA biological aspect of ancestor

Genes annotated directly (2):
- tlr2 (toll like receptor 2): enables, IBA
- LOC100485927 (toll-like receptor 2 type-2): enables, IBA

GO term: triacyl lipopeptide binding
Binding to a lipopeptide containing a nonprotein moiety consisting of three acyl groups.
Identifier: GO:0042497
Synonyms: triacylated lipopeptide binding
Parent terms: is a lipopeptide binding
